GO term: male meiosis chromosome segregation
Species: Danio rerio
Database: Gene Ontology annotations
Description: The cell cycle process in which genetic material, in the form of chromosomes, is organized and then physically separated and apportioned to two or more sets during the meiotic cell cycle in a male.
Identifier: GO:0007060
Parent terms: is a meiotic chromosome segregation; part of male meiotic nuclear division
Aspect: biological process
Evidence codes: IMP mutant phenotype

Genes annotated directly (1):
- ttk (ttk protein kinase): acts upstream of or within, IMP PMID:15231734
